chemical compound accumulation: increased (phosphatidyl-N-methylethanolamine)
Saccharomyces cerevisiae S288C, Saccharomyces Genome Database phenotype annotations

Parent terms: is a chemical compound accumulation: increased

Genes whose perturbation gives this phenotype (1):
- OPI3 (bifunctional phosphatidyl-N-methylethanolamine N-methyltransferase/phosphatidyl-N-dimethylethanolamine N-methyltransferase): null, classical genetics, nitrogen starvation, increase in PMME levels in the null mutant grown in nitrogen-starvation media; partially reversed by PMID:36300838
